Gadus morhua callarias: curated Gene Ontology annotations
Source: UniProt-GOA
Evidence codes: ISS sequence or structural similarity

4-trimethylammoniobutyraldehyde dehydrogenase (NAD+) activity (molecular function, GO:0047105)
- aldh9A1 (4-trimethylaminobutyraldehyde dehydrogenase): enables, ISS

aldehyde dehydrogenase (NAD+) activity (molecular function, GO:0004029)
- aldh9A1: enables, ISS
